SLC37A1 (Homo sapiens): relations recorded in MSigDB transcription factor motif sets

SLC37A1 has its expression controlled by MYB; MYOD1.